Organism: Mus musculus (genes given as human orthologs)
Source: Harmonizome dataset MPO Gene-Phenotype Associations
Set type: phenotype
Association: gene-phenotype associations from phenotyping studies of knockout mice
Measurement: association by various assays depending on phenotype

Genes (196):
PTCH2, PREX1, KDM5A, GATA1, GIMAP1-GIMAP5, SELE, IL23A, SGPL1, ZDHHC13, BHLHE41, SFTPD, UNC13D, USP25, TLX1, HAX1, PRKDC, IL22, C4A, FASLG, LCN2, PFDN1, CD300A, IL5, IL17RA, CR2,
LEPR, KISS1R, MYD88, BACH2, GSX1, TNFRSF11A, CHRNA7, ESR2, GCNT1, CDH5, PIK3CD, LYN, THBS1, SPINK5, SELP, RBP1, POMT1, KMT2E, CCR2, GCNT4, RAB27A, LUM, IRF8, CLEC4E, FZD9,
CEBPE, SOS1, CLCA1, PIK3CG, GIT2, DIAPH1, SPTA1, ITGAL, TET1, FOXN1, LDHA, PLA2G10, SERPINB2, IRAK3, SOCS3, KMT2A, IL1R1, PTPN6, CXCR2, CD19, FCGR2A, PTRH2, FASTK, TREM1, LBR,
PIK3C2A, PRKCD, CSF3, BAG3, GFI1, FLT3LG, CNN2, BMAL1, TIMP2, C3, GFUS, CMKLR1, SYK, PRF1, MFAP5, G6PC3, MYB, JAK3, B4GALT1, CEBPA, RAC2, ID1, NAMPT, NCKAP1L, IL6ST,
CERK, TNF, HPRT1, SH2B3, USP21, WDR1, SERPINB1, ABCG5, SELPLG, CCL13, SLC35C1, CAMP, MTHFD1, MIR223, NLRP12, GNMT, DCC, NLRP3, GALC, IL36R, FAS, SMAD3, ABCG1, PLSCR1, LYST,
CD47, BTK, SPI1, FUT4, TRIB1, CYP1A1, ZFP36L2, C3AR1, TLR5, BCR, ITGAM, EGR1, CCL3L3, MYH9, RELA, CXCR4, BCL6B, PTPN11, IL2RG, FES, ASXL1, ZFPM1, TNIP1, SFRP1, SLC37A4,
MGAT4B, NOD2, MECOM, ANK1, ARID4A, SMAP1, IL36RN, ST6GAL1, F3, IL2RB, S100A9, CSF3R, CD40, ZEB1, MDM2, FFAR2, PILRA, VTCN1, STX11, TIMP1, MEFV, INPP5D, ARHGAP15, LTBR, CXCL6,
ITGB2, ZFP36, GSN, NEDD4L, KERA, IER3, SAMD9L, TET2, ZBTB46, RAG1, CCR4, IFNB1, GNAI2, RIOX2, IL17A, RAF1, PLAC8, ICAM1, MTOR, WAS, TP53

Gene set: abnormal neutrophil morphology
any structural anomaly of the immature or mature forms of a granular leukocyte that in its mature form has a nucleus with three to five lobes connected by slender threads of chromatin, and cytoplasm containing fine inconspicuous granules and stainable by neutral dyes (Mammalian Phenotype Ontology, MP_0005065)
Link: http://www.informatics.jax.org/searches/Phat.cgi?id=MP:0005065
